GO0042506 tyrosine phosphorylation of stat5 protein
Mus musculus, miEAA, miRWalk GO mature

microRNAs (1):
- mmu-miR-375-3p
